# Dental caries of smooth surface

Organism: Homo sapiens
Source: DisGeNET, all sources
Class: Disease or Syndrome

Score 0.1 to 0.3 (7):
- GABRP (gamma-aminobutyric acid type A receptor subunit pi)
- ITGAL (integrin subunit alpha L)
- TSHR (thyroid stimulating hormone receptor)
- IRAK3 (interleukin 1 receptor associated kinase 3)
- ANKRD17 (ankyrin repeat domain 17)
- NACA4P (NACA family member 4, pseudogene)
- KIF6 (kinesin family member 6)

UMLS: C1456145
